Organism: Homo sapiens
Source: miEAA, miRWalk GO mature

microRNAs (10):
- hsa-miR-1-3p
- hsa-miR-132-3p
- hsa-miR-148b-3p
- hsa-miR-16-5p
- hsa-miR-330-3p
- hsa-miR-331-3p
- hsa-miR-335-5p
- hsa-miR-484
- hsa-miR-744-5p
- hsa-miR-96-5p

microRNA set: GO0031045 dense core granule
